microRNA set: positive regulation of endothelial cell chemotaxis (GO:2001028)
Species: Rattus norvegicus
Database: miEAA, GO Annotations indirect mature

microRNAs (1):
rno-miR-34a-5p
